Organism: Pseudomonas aeruginosa PAO1
Source: Gene Ontology annotations
Aspect: molecular function
Evidence codes: IDA direct assay; IEA electronic annotation

Genes annotated directly (4):
- cysT: enables, IEA
- PA5376 (ABC transporter ATP-binding protein): enables, IDA PMID:23763788
- cysW: enables, IEA
- cysA: enables, IEA

GO term: ABC-type sulfate transporter activity
Enables the transfer of a solute or solutes from one side of a membrane to the other according to the reaction: ATP + H2O + sulfate(out) = ADP + phosphate + sulfate(in).
Identifier: GO:0015419
Synonyms: sulfate ABC transporter
Parent terms: is a sulfate transmembrane transporter activity; is a ABC-type transporter activity
